Transcription factor: ZNF575 (zinc finger protein 575)
Species: Homo sapiens
Database: ChEA3 tissue library, circulatory
Content: genes co-expressed with the factor in samples of this tissue

Co-expressed genes (300):
RNF208, ZNF580, CCDC106, TMEM259, TUBG2, MYPOP, SAMD10, MED25, GNB3, ZBTB45, MINK1, ZNF865, NLGN2, LRFN3, SLC45A1, ZNF219, MAP2K7, USP21, KAT2A, DUSP8P5, ZDHHC8, RP11-274B21.3, PTOV1, CMTM1, MIR1199,
ABHD8, TMEM94, SAXO4, MOSPD3, UBALD1, NME3, FAM167B, CTXN1, SNRNP70, ZMIZ2, SGSH, ZNF524, EPN1, DNAJC4, GLI4, MPND, ZNF428, NAA80, NAT14, ZNF775, SPHK2, TEPSIN, VPS9D1, HES7, SLC25A35,
FAM171A2, CLEC4GP1, ZNF579, TBC1D17, CAMTA2, PLCD3, ADAT3, ARMC7, SLC33A2, SH2B1, DNAJC30, SIX5, ANO8, ENTREP3, FIZ1, AC002398.9, TCF15, ABHD16B, PAK4, RP11-274B21.4, CBARP, RFNG, NDOR1, PIGZ, GGA3,
PCGF2, ZNF837, GAMT, SPPL2B, PCSK4, CCDC183, SHARPIN, BORCS8-MEF2B, TMEM79, CYSRT1, JMJD7, MAP1LC3A, PRR7, TNFSF12, ZNF444, MMP25, XRCC1, TRIM74, MEF2B, CPSF1, SLC9A5, SCAMP4, PEX11G, AC112497.1, LMTK3,
TMEM240, FOXO6, CLDN15, WDR24, CCDC61, HSD17B1, G6PC3, PLD3, ACBD4, TMEM256-PLSCR3, JMJD8, ULK1, RP4-669L17.8, DUX4L50, CUEDC1, HSD17B14, FAAP100, HSD17B1P1, ZDHHC1, FAM234A, DNASE1L2, SNORC, ZNF76, CFAP184, ENGASE,
FAM3D, SCNN1D, TMEM175, CHMP6, GPR137, ZBTB12, NME4, ZNF446, RP11-603B24.2, GPS1, ZGLP1, RING1, MGAT5B, FBXL9P, KIFC2, NHSL3, MLST8, DXO, FASTK, RAB11B, ZFTRAF1, TBC1D3D, HDAC10, CHAD, MBOAT7,
SDF4, GAS2L1, ZNF784, CLCN7, UCN, TRMT2A, EVI5L, RUSC1, HCFC1R1, ZNF513, URAHP, OCEL1, ZNRF2P1, MED15, CEL, AC018755.16, SGSM3, GRN, SLC4A11, SLC26A11, TMEM150A, MARK4, CDH24, MAP7D1, MAP3K10,
LTB4R2, SAP25, RP11-34P13.15, DLG4, ASIC3, LRRC20, TTC36, SPATA20, MEN1, ZNF358, MADCAM1, USP20, WIZ, HCN3, PIGQ, BBC3, SPATC1L, SH3GLB2, AC129492.1, CC2D1A, TMEM143, COL11A2, PLXNB3, ARRDC1, ZNF771,
ZNHIT2, WBP1, AC004951.5, COASY, ACADVL, TSPEAR, ANAPC2, ABCG4, SGSM2, RNPEPL1, TAB1, CERS1, NUCB1, CCDC85B, SSBP4, FBF1, NPDC1, HYAL3, SYNGR2, PPT2, REEP6, INCA1, RAB11FIP3, ZNF628, TSNAXIP1,
IDUA, PPP1R35, CTDNEP1, MAPK7, ZNF687, EFNA3, C20orf96, TMEM86B, RAI1, ABHD17A, SYNGR1, PSKH1, FZR1, IL17RC, ALOX12, SH3GL1, HSF1, RELL2, GGN, RP11-5A19.5, RP11-989E6.13, DTX2P1, RP11-599B13.6, RAB1B, CSNK1D,
SLC16A13, RP11-302M6.4, GDF1, CTA-963H5.5, GJD3, TRPV4, RGS11, TNK2, THAP8, RP4-583P15.15, ACSF2, ZNF692, SCX, CASKIN2, MED16, RTL8A, CSNK1G2, ZNF768, TMEM161A, TRIM62, BORCS6, CPTP, SELENOO, CTC-281F24.5, TMEM184B,
CTD-2135J3.4, NAGLU, IGSF23, F8A2, CLPTM1, CHST14, ADAMTS7, ATP5F1D, KLHL17, MVB12A, TMUB1, RP11-34P13.16, RFX1, ATG4B, C19orf81, FOXA1, PHOSPHO1, SEMA4G, RHPN1, WBP2, BTBD2, GAA, FAM131C, GPAA1P1, PIDD1
